cfa-miR-8810
Canis lupus familiaris, miRDB v6.0

Method: targets predicted by MirTarget, scored from 50 to 100; a score above 80 is most likely real

Predicted targets, score 80 to 90 (36):
TIPRL, RELCH, TNFSF11, OR52H9, CDC23, MMP1, CRLF3, GFI1, GPR183, NCAM2, EVI2A, CYSLTR1, EYA1, RNF32, MELK, RMND5A, SPHKAP, ARMC1, GLI2, FNTA, CCNT2, ZNF274, SLC38A2, NETO1, TMEM106B,
ZBTB24, BTBD3, ABI3BP, RBM41, CARTPT, ZNF367, UBN2, DIDO1, KCNQ5, FLRT3, MAGED4B

Predicted targets, score 90 to 100 (10):
- RPS6KB1 (ribosomal protein S6 kinase B1)
- CXXC4 (CXXC finger protein 4)
- EZH2 (enhancer of zeste 2 polycomb repressive complex 2 subunit)
- TJP1 (tight junction protein 1)
- ANKRD10 (ankyrin repeat domain 10)
- LRRTM2 (leucine rich repeat transmembrane neuronal 2)
- CDIN1 (CDAN1 interacting nuclease 1)
- ZBTB8A (zinc finger and BTB domain containing 8A)
- KDM1B (lysine demethylase 1B)
- FSD2 (fibronectin type III and SPRY domain containing 2)

Transcript models since retired from RefSeq, score 80 or more (96):
- XM_003435590
- XM_003640017
- XM_005615317
- XM_005615318
- XM_005616776
- XM_005616777
- XM_005619378
- XM_005619379
- XM_005620302
- XM_005624833
- XM_005627027
- XM_005627700
- XM_005628562
- XM_005628695
- XM_005629428
- XM_005629512
- XM_005629708
- XM_005633672
- XM_005634045
- XM_005636944
- XM_005638039
- XM_005638040
- XM_005638093
- XM_005638094
- XM_005638737
- XM_005638863
- XM_005639405
- XM_005639406
- XM_005639408
- XM_005639409
- XM_005639410
- XM_005639411
- XM_005639412
- XM_005639413
- XM_005639414
- XM_005639415
- XM_005639416
- XM_005639417
- XM_005639418
- XM_005639419
- XM_005640387
- XM_005640388
- XM_005642403
- XM_014107007
- XM_014107026
- XM_014107070
- XM_014107071
- XM_014109299
- XM_014109300
- XM_014109304
- XM_014109760
- XM_014109769
- XM_014109770
- XM_014110094
- XM_014110096
- XM_014110097
- XM_014110098
- XM_014110099
- XM_014110100
- XM_014110101
- XM_014110102
- XM_014110103
- XM_014110104
- XM_014110105
- XM_014110106
- XM_014110107
- XM_014110108
- XM_014110803
- XM_014110804
- XM_014110805
- XM_014110806
- XM_014110807
- XM_014110808
- XM_014110809
- XM_014111893
- XM_014114193
- XM_014114900
- XM_014116443
- XM_014116444
- XM_014117117
- XM_014118109
- XM_014118259
- XM_014118665
- XM_014118897
- XM_014120864
- XM_014120865
- XM_014120873
- XM_014121222
- XM_014121223
- XM_014121224
- XM_531828
- XM_536371
- XM_546342
- XM_549173
- XM_844370
- XM_853866
